Organism: Caenorhabditis elegans
Source: Alliance of Genome Resources disease annotations
Evidence codes: IEA electronic annotation

Associated genes (3):
- hop-1 (Presenilin hop-1): implicated via orthology, IEA based on Psn (Dme)
- sel-12 (Presenilin sel-12): implicated via orthology, IEA based on PSEN1 (Hsa), Psen1 (Mmu), Psn (Dme), psen1 (Dre)
- unc-116 (Kinesin heavy chain): marker via orthology, IEA based on KIF5C (Hsa)

Disease: Alzheimer's disease 3
An Alzheimer's disease that has material basis in mutation in the presenilin-1 gene (PSEN1) on chromosome 14q24.
Identifier: DOID:0110042
Synonyms: AD3; Alzheimer disease 3; Alzheimer disease 3, early-onset; Alzheimer disease familial 3; Alzheimer disease, familial, type 3; Alzheimer disease, type 3
Parent terms: is a autosomal dominant disease; is a Alzheimer's disease
